Organism: Mus musculus
Source: miEAA, miRTarBase mature

microRNAs (2):
mmu-miR-340-5p mmu-miR-466l-3p

microRNA set: Rce1
